# AMP transport (GO:0080121)

Organism: Homo sapiens
Source: miEAA, GO Annotations indirect mature

microRNAs (13):
hsa-miR-6511b-3p, hsa-miR-5684, hsa-miR-375-3p, hsa-miR-1260b, hsa-miR-6511a-3p, hsa-miR-4433b-5p, hsa-miR-1224-3p, hsa-miR-1260a, hsa-miR-6750-3p, hsa-miR-96-3p, hsa-miR-2681-3p, hsa-miR-532-3p, hsa-miR-551b-5p
